microRNA set: negative regulation of coagulation (GO:0050819)
Species: Homo sapiens
Database: miEAA, GO Annotations indirect mature

microRNAs (12):
hsa-miR-1-3p, hsa-miR-3120-3p, hsa-miR-3606-3p, hsa-miR-375-3p, hsa-miR-4668-3p, hsa-miR-4668-5p, hsa-miR-513a-3p, hsa-miR-513c-3p, hsa-miR-539-5p, hsa-miR-548c-3p, hsa-miR-7151-5p, hsa-miR-877-3p
